primary ciliary dyskinesia 33
Rattus norvegicus, Rat Genome Database disease ontology annotations

A primary ciliary dyskinesia that is characterized by autosomal recessive inheritance with recurrent upper and lower respiratory infections and has material basis in homozygous mutation in the GAS8 gene on chromosome 16q24.

Identifier: DOID:0110619
Synonyms: CILD33; CILIARY DYSKINESIA, PRIMARY, 33, WITHOUT SITUS INVERSUS; GAS8-RELATED DISORDER
Parent terms: is a primary ciliary dyskinesia
Evidence codes: ISO sequence orthology; ISS sequence or structural similarity

Genes annotated directly (1):
- Drc4 (dynein regulatory complex subunit 4): ISO from OMIM; ISO from ClinVar PMID:16199547; ISS from MouseDO
